Structure: ABaraaaaap
Species: Caenorhabditis elegans
Database: Alliance of Genome Resources curated wild-type expression
Description: embryonic cell
Identifier: WBbt:0006558
Parent terms: is a embryonic cell

Genes expressed here (2):
- elt-6 (Transcription factor elt-6): (Nematoda Life Stage, in situ reporter) PMID:11532911
- egl-18 (Putative transcription factor egl-18): (Nematoda Life Stage, in situ reporter) PMID:11532911
